microRNA set: FAM76A
Species: Homo sapiens
Database: miEAA, miRTarBase mature

microRNAs (12):
hsa-miR-3689e, hsa-miR-548g-3p, hsa-miR-374b-5p, hsa-miR-410-3p, hsa-miR-155-5p, hsa-miR-3689f, hsa-miR-3689b-5p, hsa-miR-5011-5p, hsa-miR-365a-3p, hsa-miR-124-3p, hsa-miR-365b-3p, hsa-miR-3689a-5p
